Organism: Rattus norvegicus
Source: Reactome, Enrichment Map gene sets
Note: members projected from human orthologs

Genes (3):
Cbfb Crebbp Runx1

Pathway: RUNX1 regulates transcription of genes involved in differentiation of myeloid cells
Identifier: R-RNO-8939246.1
